Organism: Homo sapiens
Source: Harmonizome dataset HMDB Metabolites of Enzymes
Set type: metabolite
Association: protein-metabolite associations by manual literature curation
Measurement: association by literature curation

Genes (34):
- APOA5 (apolipoprotein A5)
- LPL (lipoprotein lipase)
- LIPF (lipase F, gastric type)
- MTTP (microsomal triglyceride transfer protein)
- APOC3 (apolipoprotein C3)
- MOGAT1 (monoacylglycerol O-acyltransferase 1)
- PNLIPRP2 (pancreatic lipase related protein 2 (gene/pseudogene))
- APOA4 (apolipoprotein A4)
- CES1 (carboxylesterase 1)
- MOGAT3 (monoacylglycerol O-acyltransferase 3)
- APOA1 (apolipoprotein A1)
- DGAT2 (diacylglycerol O-acyltransferase 2)
- CPT1B (carnitine palmitoyltransferase 1B)
- LIPG (lipase G, endothelial type)
- PNPLA3 (patatin like domain 3, 1-acylglycerol-3-phosphate O-acyltransferase)
- CD36 (CD36 molecule (CD36 blood group))
- PNLIP (pancreatic lipase)
- PNLIPRP1 (pancreatic lipase related protein 1)
- LIPE (lipase E, hormone sensitive type)
- MOGAT2 (monoacylglycerol O-acyltransferase 2)
- P4HB (prolyl 4-hydroxylase subunit beta)
- MGLL (monoglyceride lipase)
- LIPC (lipase C, hepatic type)
- CEL (carboxyl ester lipase)
- CPT2 (carnitine palmitoyltransferase 2)
- PLB1 (phospholipase B1)
- APOB (apolipoprotein B)
- APOE (apolipoprotein E)
- LIPA (lipase A, lysosomal acid type)
- PNPLA4 (patatin like domain 4, phospholipase and triacylglycerol lipase)
- SLC27A1 (solute carrier family 27 member 1)
- CETP (cholesteryl ester transfer protein)
- DGAT1 (diacylglycerol O-acyltransferase 1)
- CPT1A (carnitine palmitoyltransferase 1A)

Set: TG(20:3(5Z,8Z,11Z)/18:2(9Z,12Z)/20:4(5Z,8Z,11Z,14Z))
Link: http://www.hmdb.ca/metabolites/HMDB51146
